WHAMMP3 (Homo sapiens): relations recorded in curated interaction databases

WHAMMP3 interacts with AKAP9 (BioGRID) [PMID 33961781]; AKTIP (BioGRID) [PMID 33961781]; ANKHD1 (BioGRID) [PMID 33961781]; ANKRD17 (BioGRID) [PMID 33961781]; ATF7 (BioGRID) [PMID 33961781]; ATP7A (BioGRID) [PMID 33961781]; BBS2 (BioGRID) [PMID 33961781]; BBS7 (BioGRID) [PMID 33961781]; BICD2 (BioGRID) [PMID 33961781]; BLOC1S1 (BioGRID) [PMID 33961781]; BLOC1S2 (BioGRID) [PMID 33961781]; BLOC1S5 (BioGRID) [PMID 33961781]; BORCS5 (BioGRID) [PMID 33961781]; BORCS7 (BioGRID) [PMID 33961781]; CAMSAP3 (BioGRID) [PMID 33961781]; CCDC186 (BioGRID) [PMID 33961781]; CCDC22 (BioGRID) [PMID 33961781]; CCDC93 (BioGRID) [PMID 33961781]; CCHCR1 (BioGRID) [PMID 33961781]; CDK5RAP2 (BioGRID) [PMID 33961781]; CDR2 (BioGRID) [PMID 33961781]; CDR2L (BioGRID) [PMID 33961781]; CENPE (BioGRID) [PMID 33961781]; CEP131 (BioGRID) [PMID 33961781]; CEP152 (BioGRID) [PMID 33961781].
WHAMMP3 interacts with CEP250 (BioGRID) [PMID 33961781]; CEP43 (BioGRID) [PMID 33961781]; CEP55 (BioGRID) [PMID 33961781]; CEP63 (BioGRID) [PMID 33961781]; CEP89 (BioGRID) [PMID 33961781]; CEP95 (BioGRID) [PMID 33961781]; CHUK (BioGRID) [PMID 33961781]; CNTRL (BioGRID) [PMID 33961781]; COG6 (BioGRID) [PMID 33961781]; COMMD10 (BioGRID) [PMID 33961781]; COMMD3 (BioGRID) [PMID 33961781]; COMMD9 (BioGRID) [PMID 33961781]; COP1 (BioGRID) [PMID 33961781]; CROCC (BioGRID) [PMID 33961781]; DAPK3 (BioGRID) [PMID 33961781]; DENND10P1 (BioGRID) [PMID 33961781]; DISC1 (BioGRID) [PMID 33961781]; DMXL2 (BioGRID) [PMID 33961781]; DTNBP1 (BioGRID) [PMID 33961781]; EIPR1 (BioGRID) [PMID 33961781]; EXOC1 (BioGRID) [PMID 33961781]; EXOC4 (BioGRID) [PMID 33961781]; EXOC5 (BioGRID) [PMID 33961781]; FAAP100 (BioGRID) [PMID 33961781]; FAM184A (BioGRID) [PMID 33961781].
WHAMMP3 interacts with FGFR1OP2 (BioGRID) [PMID 33961781]; FHIP2A (BioGRID) [PMID 33961781]; GCC2 (BioGRID) [PMID 33961781]; GOLGA1 (BioGRID) [PMID 33961781]; GOLGA2 (BioGRID) [PMID 33961781]; GOLGA3 (BioGRID) [PMID 33961781]; HAUS3 (BioGRID) [PMID 33961781]; HAUS4 (BioGRID) [PMID 33961781]; HAUS5 (BioGRID) [PMID 33961781]; HAUS8 (BioGRID) [PMID 33961781]; HERC1 (BioGRID) [PMID 33961781]; HOOK1 (BioGRID) [PMID 33961781]; HOOK2 (BioGRID) [PMID 33961781]; HOOK3 (BioGRID) [PMID 33961781]; IFFO1 (BioGRID) [PMID 33961781]; IFT57 (BioGRID) [PMID 33961781]; IFT81 (BioGRID) [PMID 33961781]; IKBKG (BioGRID) [PMID 33961781]; INA (BioGRID) [PMID 33961781]; KIF3A (BioGRID) [PMID 33961781]; KIF5A (BioGRID) [PMID 33961781]; KNSTRN (BioGRID) [PMID 33961781]; KXD1 (BioGRID) [PMID 33961781]; MCC (BioGRID) [PMID 33961781]; MORC4 (BioGRID) [PMID 33961781].
WHAMMP3 interacts with MPRIP (BioGRID) [PMID 33961781]; MYO5C (BioGRID) [PMID 33961781]; NDE1 (BioGRID) [PMID 33961781]; NIN (BioGRID) [PMID 33961781]; NINL (BioGRID) [PMID 33961781]; PARN (BioGRID) [PMID 33961781]; PCNT (BioGRID) [PMID 33961781]; PIBF1 (BioGRID) [PMID 33961781]; PKN1 (BioGRID) [PMID 33961781]; POC1A (BioGRID) [PMID 33961781]; PPFIA1 (BioGRID) [PMID 33961781]; PPP1R21 (BioGRID) [PMID 33961781]; RASSF7 (BioGRID) [PMID 33961781]; REPS1 (BioGRID) [PMID 33961781]; RILPL2 (BioGRID) [PMID 33961781]; RNF20 (BioGRID) [PMID 33961781]; RNF40 (BioGRID) [PMID 33961781]; RPGRIP1L (BioGRID) [PMID 33961781]; SEPTIN10 (BioGRID) [PMID 33961781]; SEPTIN8 (BioGRID) [PMID 33961781]; SNAPIN (BioGRID) [PMID 33961781]; SPAG5 (BioGRID) [PMID 33961781]; SPATS2 (BioGRID) [PMID 33961781]; STXBP1 (BioGRID) [PMID 33961781]; SYNE1 (BioGRID) [PMID 33961781].
WHAMMP3 interacts with SYNE2 (BioGRID) [PMID 33961781]; TACC3 (BioGRID) [PMID 33961781]; TBC1D2B (BioGRID) [PMID 33961781]; TGFBRAP1 (BioGRID) [PMID 33961781]; THAP5 (BioGRID) [PMID 33961781]; TP53BP2 (BioGRID) [PMID 33961781]; TRIM62 (BioGRID) [PMID 33961781]; TRIOBP (BioGRID) [PMID 33961781]; TSC1 (BioGRID) [PMID 33961781]; TXLNG (BioGRID) [PMID 33961781]; UACA (BioGRID) [PMID 33961781]; VPS16 (BioGRID) [PMID 33961781]; VPS18 (BioGRID) [PMID 33961781]; VPS50 (BioGRID) [PMID 33961781]; VPS53 (BioGRID) [PMID 33961781]; WDR17 (BioGRID) [PMID 33961781]; WDR37 (BioGRID) [PMID 33961781]; YAP1 (BioGRID) [PMID 33961781]; ZWINT (BioGRID) [PMID 33961781].